Organism: Aspergillus nidulans FGSC A4
Source: Gene Ontology annotations
Aspect: molecular function
Evidence codes: IBA biological aspect of ancestor; IEA electronic annotation

Genes annotated directly (1):
- ANIA_06182: enables, IBA; IEA

GO term: UDP-glucose:hexose-1-phosphate uridylyltransferase activity
Catalysis of the reaction: alpha-D-galactose 1-phosphate + UDP-D-glucose = alpha-D-glucose 1-phosphate + UDP-D-galactose.
Identifier: GO:0008108
Parent terms: is a uridylyltransferase activity
